Organism: Homo sapiens
Source: ChEA3 tissue library, endocrine glands
Content: genes co-expressed with the factor in samples of this tissue

Co-expressed genes (300):
ZNF664, MAGEE1, ARF3, TSSK5P, GLTPD2, CTD-2331H12.5, RAB17, PTPN23, CADM4, SLC4A2, ACTN4, PACS1, IPMK, VMO1, SYK, KIF13B, LRRC61, LRP10, RAB19, TIGD4, ARHGEF37, TNIP1, SMKR1, KCNJ16, DENND1C,
PTMS, HCG4P3, ESRRG, MINK1, BCL2L2, DSG2, DCTN1, PEX5, NCKIPSD, FOXL2, CPLANE2, ARL6, RCAN1, MYO5A, RAB15, LYNX1, PLA2G3, TNFSF10, RAB11FIP5, RLN1, BSPRY, HMGA1P8, CDC50A, CLIC6, ATP1B1,
ZBED10P, CISD1, PHC1P1, PCDHAC2, SEPTIN5, GREM2, ETS2, CRIM1, PVALB, SYCP2L, MAP7, GNB1, TEAD3, NUCB1, ATP1A1, FBXO2, CHGA, TJP2, GATA3, RAB5B, EEIG1, FILIP1L, EFNB3, ZC3H7B, RALB,
SLC39A6, SREBF2, CAPN2, PAX1, DMRT3, SLC12A4, RPS15AP36, RAPGEF5, SIGLEC5, PARP1, EFCAB14, FBLN1, LGI2, MAFB, DMTN, ACTR1B, DDR1, YPEL2, RIBC2, ATP2C1, ATP5PBP5, ITGAV, ROR1, RP11-1223D19.5, PRLR,
ATP6AP2, S100A11, SIX1, CYB561, PRRC2A, KLF17P2, PPM1H, AHCYL1, CHRNA4, CDIPT, CRACD, DAXX, ERP29, H1-0, ANO6, CTC-281F24.5, TMEM61, EZR, MCC, FAM107B, SEPTIN9, SERINC2, GMIP, TNK1, GCM2,
EXD2, AC079325.6, PRSS22, MEGF8, CXCL16, CANT1, SOWAHB, MICALL1, LOC102723475, ODAD4, EXOC7, RCBTB1, CITED2, ESPN, EPOP, PCDHAC1, DMRT2, MLLT6, POPDC2, UPF1, CASR, KLHDC7B, CGN, PPP1R26, DSC2,
WDTC1, ANKRD34B, HSPB8, SLC7A8, PDLIM1, EPB41L3, TEAD2, SCAMP5, DIRAS1, RTKN, EPN3, LANCL1, PDE4A, NFE2L1, GAD1, SLAIN1, B4GALNT3, ITM2C, ALCAM, RTN1, PTN, RP1-128M12.3, NDRG1, IL4R, RNF213,
SEL1L3, CD59, RAB11FIP3, TDRKH, BX842568.2, NLRP5, GBP3, RNF217, TBC1D1, GPR162, PRKCG, ANKRD52, YPEL5, MSX2, MORN5, FLII, RFXAP, TAF15, RP11-730A19.9, AL034550.1, ISY1-RAB43, COBL, RAP1GAP2, PLCL1, BX842568.1,
ASIC1, SCRN1, KIF1C, ZBTB4, PDGFB, AC006994.3, RAB6C, AC006449.1, AC006449.2, MICOS10-NBL1, DHRS7, TM4SF5, OTUD1, ALOX12B, FAM171A1, TNFRSF18, N4BP3, SYT12, CNNM3, PNPLA6, KCNJ13, ADAM23, SLC12A7, SV2A, SNPH,
FCF1P2, GRIK5, GLS, CD9, HOOK1, SLC25A23, HMGXB3, MYO6, PALLD, TEX261, CHDH, SHTN1, AC112229.1, CTC-559E9.9, FAAH2, DIAPH1, MYH9, ID2, FBXW4, RAI1, CLSTN3, ZC4H2, ANXA7, CYP39A1, PCDHGB1,
FLRT3, IQCE, ATP13A2, PGM1, LACC1, RP13-608F4.5, ZBTB22, PIEZO1, RP5-1187M17.10, XXBAC-BPG116M5.17, CSRP1, STEAP3, RP11-27I1.6, HNRNPA2B1, TRIM47, PGRMC2, MYO1C, CA11, CFAP95, EIF2AK1, AFAP1, TMEM185B, SLC39A1, OSGIN2, KIF5B,
WWC1, SLC36A1, C11orf42, CBX7, KIAA1549L, TCEAL2, HMCES, CTPS1, EMX1, CRB3, PRR36, HCG4, TINF2, SCMH1, PLCB1, NAP1L2, DPY19L2P5, CRIPTOP7, ZC3H13, PTPN11, PRDM4, EYA2, RAB6D, MAGEB17, ZMYND11

Transcription factor: HSFX1 (heat shock transcription factor family, X-linked 1)
